Set: concept
Species: Homo sapiens
Database: Harmonizome dataset GeneRIF Biological Term Annotations
Set type: biological term
Association: gene-biological term associations from literature-supported statements describing functions of genes
Measurement: association by literature curation

Genes (179):
ABCC2, ABL1, ADAMTS1, ADRB2, ANGPTL2, ANXA2, APEX1, APOA1, APOA4, APOE, BCL2, BDNF, BECN1, BGLAP, BIRC5, BMP1, BMP15, BST2, C3, CA9, CAPN1, CAST, CCL28, CCN2, CCND1,
CD44, CD99, CDK1, CDK2, CFB, CFH, CFLAR, CLCN2, CLDN6, CNR1, CPB2, CRP, CSF1R, CSTA, CTLA4, CTNNBIP1, CUBN, CXCL8, CYP2A6, CYP2E1, CYP3A4, DYNC2H1, DYRK1A, EGFR, EIF2AK2,
EP300, EPAS1, EPHX1, ERG, F3, F5, F7, FASLG, FCGR2A, FOXF1, FUS, GATA1, GNA13, GNAQ, GOLGB1, GRIN2B, GTF3C1, GZMB, HCK, HDC, HFE, IDH1, IDH2, IFNG, IGF1,
IGF1R, IL10, IL12RB2, IL17A, IL18R1, IL1B, IL21, IL6, INSR, IRF5, ITGA2B, ITGB3, ITPKB, KDM1A, KIR3DL2, KLKB1, KNG1, LDHB, LDLR, LIF, LIFR, LRRK2, LTA, MBOAT4, MIR191,
MIR34A, MKI67, MRC1, MYC, NF1, NOD2, NOS3, NPM1, NPPB, OGG1, OPA1, OPRL1, ORAI1, ORAI3, OTX1, OTX2, PAPSS2, PCSK9, PDK4, PDPN, PER2, PIK3CB, PIK3R1, PKD2, PNOC,
POLD3, POLD4, POLG, PRLR, PRNP, PROC, PROM1, PTPN1, PTPN6, QTRT1, RASA1, RB1, RBL1, RDX, REN, RGS2, RIPK2, RLBP1, RPS6KA6, RREB1, SAG, SCARB1, SCD, SCN1A, SCN5A,
SLC39A1, SLC39A3, SNAI1, SNCA, SNX27, SOCS1, SOCS3, SOX10, STAT3, STMN2, TERT, THBS1, THRB, THY1, TIMP2, TLR2, TLR4, TMSB4X, TNF, TNFRSF11B, TNFRSF1A, TNFSF10, TNNT2, TRDV2, TRGV9,
TSHR, VCAM1, VEGFA, YBX1
